GO term: guanosine-5'-triphosphate,3'-diphosphate diphosphatase activity
Species: Rattus norvegicus
Database: Gene Ontology annotations
Description: Catalysis of the reaction: guanosine 5'-triphosphate,3'-diphosphate + H2O = guanosine 5'-diphosphate,3'-diphosphate + phosphate.
Identifier: GO:0008894
Synonyms: guanosine-5'-triphosphate,3'-diphosphate pyrophosphatase activity
Parent terms: is a pyrophosphatase activity
Aspect: molecular function
Evidence codes: IDA direct assay

Genes annotated directly (1):
- Entpd6 (ectonucleoside triphosphate diphosphohydrolase 6): enables, IDA PMID:11042118
